# gamma-catenin binding

Organism: Gallus gallus
Source: Gene Ontology annotations
Aspect: molecular function
Evidence codes: IBA biological aspect of ancestor; IEA electronic annotation; IPI physical interaction

Binding to catenin complex gamma subunit.

Genes annotated directly (3):
- APC2 (APC2, WNT signaling pathway regulator): enables, IBA
- APC (APC, WNT signaling pathway regulator): enables, IBA; IEA
- CDH2 (cadherin 2): enables, IPI with UniProtKB:P14923 PMID:1639850; IEA

Genes annotated directly: enables, IEA (5):
- CDH1 (cadherin 1)
- CTNNA1 (catenin alpha 1)
- PTPRK (protein tyrosine phosphatase, receptor type K)
- TCF7L2 (transcription factor 7-like 2 (T-cell specific, HMG-box))
- PTPRT (protein tyrosine phosphatase, receptor type T)

Identifier: GO:0045295
Synonyms: plakoglobin binding
Parent terms: is a protein binding
